GCM2 (GCM transcription factor 2)
Homo sapiens, DoRothEA, low-confidence levels D and E

Confidence scale: A (highest, curated) to E (lowest, predicted from motifs or co-expression)

Confidence E, positive mode of regulation (417):
VEGFB, WNT2B, MOB2, RTN1, IRX1, IGDCC3, TSPAN9, MROH2B, MFAP2, OGG1, PDCD1, PLEKHD1, SLC29A2, PKMYT1, CCR7, PRAM1, LYN, MYO18A, POLR3H, DHCR24, ZNF469, ALKAL2, OXLD1, NRBP2, DLC1,
VAX2, TRIB2, RUNX1T1, FAM9A, GOLGA7B, SFXN3, CXXC1, BLNK, IL18R1, APOBEC3B, ELAVL1, SPNS2, ANKRD29, MOB3C, TIMM50, IL10RB, PSIP1, LMAN1, ERCC6, SLC45A1, MARK4, IFFO2, MYO15A, ARFGEF1, BCAR1,
BLTP3A, TM7SF3, SH3TC1, NDUFAF5, NPIPB9, B3GNT5, ADRA2C, SLC12A6, ARAP1, ST7, RPL9, LTB4R, HIPK2, ZNF438, C12orf57, SPEG, RPS2, TCAF2, LMTK3, NTNG2, RIC8A, CHRNA4, FBXO45, RNF44, SHISA9,
GJB6, ARHGEF10L, C2CD4C, ZNF598, POU3F1, EVC2, MROH1, HIGD1A, KIAA1614, MGAT3, ZNF816-ZNF321P, ZNF816, SMC1B, NOB1, LIN7A, TMEM51, WFDC2, ZNF611, GARNL3, RPTOR, ACOT7, MOSPD1, STX4, CCDC137, DLG4,
FAM167A, PLEKHO1, CAMTA2, PITPNM1, TGIF1, LINS1, MTCL2, HSPG2, TRIOBP, ARHGAP42, WDR87, DIP2A, VAMP2, TNNT2, HSPE1-MOB4, MPP1, GPT, H3C2, ACY1, ASPSCR1, HOXB7, EIF2AK3, RAB11FIP5, SLC6A9, TEDC2,
ASB2, CPSF1, PIGT, PRKCH, MKNK1, NR1H3, WWC2, LAIR2, NUB1, F10, PBX3, CTSE, SLC1A1, RSPO4, ARHGAP29, PTH, BCLAF1, THSD1, CCNG2, CABLES2, CLN6, ITGA4, FBP1, CDKL1, TBXAS1,
KAZN, TCF24, STK32C, CFLAR, OSBPL6, KRT7, SH3BP1, MRNIP, CHKB, GAPVD1, SLC25A34, FBXL20, WSB2, PDLIM2, TMEM267, KIF22, ADAM7, MBP, PLXNB1, PDE6H, WDR53, RTL5, A1BG, SNX12, ZDHHC5,
FBXL3, EVI5L, KCTD7, DNAH3, IFT88, PRKG2, SLC35D2, HSPA1L, NPIPA3, RUSF1, LRRK1, EGR1, RAI14, NEO1, ZNF717, SYVN1, GNB2, MIB2, CARMIL3, GRPEL2, PACC1, BAZ2A, BAIAP2, LAP3, CAPN10,
ZKSCAN5, RNF220, BTG1, HNF4G, DFFA, GLS, KRT8, UQCC4, DNTTIP1, METRNL, CSNK1G3, ADCY5, TNFAIP3, DHRS7B, ZNF488, UBXN8, CYP2D7, KCNK13, ANKRD34B, C1QTNF1, KLHL4, KRI1, THSD4, HSPB1, EMILIN1,
TBX4, ZBTB1, BAALC, CHPF, DIAPH2, CYP2S1, UBTF, MAGI1, BRAT1, CYB5A, APOBEC3C, ELAVL2, ST6GAL1, RTKN2, RPS27, SLC16A1, CRTC3, PDCD2, DDI2, RGP1, CCDC88B, TLDC2, RUNX3, SPATA20, TH,
MFAP1, DEPDC5, NXNL2, ZNF875, SSRP1, APC2, PLA2G15, FZD10, PCBD2, SLAIN1, LNPEP, FAM89A, NDUFB11, RPS10, SLC6A7, PLPPR3, EPHX3, SWT1, JAM2, RPL7, UNCX, MARCHF11, TMEM132C, CACNA1C, PEMT,
FGF17, ZNF76, NPIPB6, TAGLN, ZNF600, OR6B1, TMEM63B, NADK, TRMT1L, PTPA, PKD1L2, ACTR8, APLP1, AK3, PRKRA, ACKR2, BAHD1, ZNF468, JMJD7-PLA2G4B, ITPRIP, LAMA5, NPAS2, ZNF267, SUSD4, BRMS1,
SMG9, ESM1, OTP, FGGY, TMEM198, TMEM260, CUL1, IRX6, RARG, FEV, ARPIN, RBBP8, RARS2, TMEM63C, GABRB2, FOXP4, RAC3, NSMF, MINK1, C11orf58, LDLRAD3, IBA57, FAM163A, WFDC3, C2,
BLTP1, FN1, ELMO2, PLEKHG1, RGS6, RO60, GSTCD, HOXC12, ECHDC1, ATP13A2, DENND4B, ADRA1D, TDG, C1R, LASP1, EPHA8, PDLIM7, UCHL5, ZNF845, BAP1, CHRM1, ADAP2, HSPE1, LIAS, FOXN3,
H3-4, PTH1R, POP1, MAP1S, SLC2A11, GNGT1, TMED2, SAMD11, DENND6A, RGS14, CELF2, TTYH3, GBA2, DNLZ, SCN4B, NOS1AP, SPIN1, AKAP10, NIBAN3, RIDA, JPH4, KIF5A, ZNF143, CASR, PIEZO1,
DEPDC1, EIF4G1, SPAM1, PUDP, LCORL, RABGEF1, HYKK, UQCC6, TRPM1, SYN3, DUSP7, TMEM114, ZNF587, SOX6, CPE, ACP5, ZFP3, ACADM, GNA12, ANO7, SLU7, IFITM2, MTMR12, ZNF100, RPS10-NUDT3,
LMO7, PJVK, SBF1, JMJD7, C1orf87, AGBL5, AKAP7, CENPU, SYT6, PTF1A, TMEFF2, TTC17, CARD19, PHF7, APTX, DDIT4L, FGD4
